# BL4761 (DLG1)

Organism: Homo sapiens
Source: Harmonizome dataset NURSA Protein Complexes
Set type: protein complex
Association: protein-protein complex associations by identification of protein in complex recovered using IP-MS
Measurement: protein complex by immuno-precipitation followed by mass spectrometry

Genes (85):
- EEF1A2 (eukaryotic translation elongation factor 1 alpha 2)
- MPP2 (MAGUK p55 scaffold protein 2)
- GYS1 (glycogen synthase 1)
- PDHX (pyruvate dehydrogenase complex component X)
- TUBB6 (tubulin beta 6 class V)
- SFPQ (splicing factor proline and glutamine rich)
- JUP (junction plakoglobin)
- VIM (vimentin)
- TUBB2A (tubulin beta 2A class IIa)
- HDAC2 (histone deacetylase 2)
- NAT10 (N-acetyltransferase 10)
- HSPA5 (heat shock protein family A (Hsp70) member 5)
- HSPA6 (heat shock protein family A (Hsp70) member 6)
- HSPA8 (heat shock protein family A (Hsp70) member 8)
- ZW10 (zw10 kinetochore protein)
- TUBA3E (tubulin alpha 3e)
- RAB5B (RAB5B, member RAS oncogene family)
- LGALS3 (galectin 3)
- TTC9 (tetratricopeptide repeat domain 9)
- HK1 (hexokinase 1)
- CPSF7 (cleavage and polyadenylation specific factor 7)
- HSPA1B (heat shock protein family A (Hsp70) member 1B)
- ARHGAP17 (Rho GTPase activating protein 17)
- TUBB (tubulin beta class I)
- KDM1A (lysine demethylase 1A)
- DLG1 (discs large MAGUK scaffold protein 1)
- LIN7C (lin-7 cell polarity scaffold C)
- IPO11 (importin 11)
- TFAP2A (transcription factor AP-2 alpha)
- TOP2A (DNA topoisomerase II alpha)
- CASK (calcium/calmodulin dependent serine protein kinase)
- PKD1 (polycystin 1, transient receptor potential channel interacting)
- CCDC6 (coiled-coil domain containing 6)
- PHF21A (PHD finger protein 21A)
- TUBA4A (tubulin alpha 4a)
- PCBP1 (poly(rC) binding protein 1)
- HSP90AB1 (heat shock protein 90 alpha family class B member 1)
- DLG2 (discs large MAGUK scaffold protein 2)
- CNNM3 (cyclin and CBS domain divalent metal cation transport mediator 3)
- SARS2 (seryl-tRNA synthetase 2, mitochondrial)
- NUDT21 (nudix hydrolase 21)
- TOP2B (DNA topoisomerase II beta)
- ATF7IP (activating transcription factor 7 interacting protein)
- PSMA7 (proteasome 20S subunit alpha 7)
- RAB5A (RAB5A, member RAS oncogene family)
- TUBA1C (tubulin alpha 1c)
- PKLR (pyruvate kinase L/R)
- LIN7A (lin-7 cell polarity scaffold A)
- DLAT (dihydrolipoamide S-acetyltransferase)
- TLL2 (tolloid like 2)
- GYS2 (glycogen synthase 2)
- TMCO5A (transmembrane and coiled-coil domains 5A)
- HSPA2 (heat shock protein family A (Hsp70) member 2)
- CEP192 (centrosomal protein 192)
- USP5 (ubiquitin specific peptidase 5)
- PKD1L3 (polycystin 1 like 3, transient receptor potential channel interacting)
- HMMR (hyaluronan mediated motility receptor)
- PALS2 (protein associated with LIN7 2, MAGUK p55 family member)
- SETDB1 (SET domain bifurcated histone lysine methyltransferase 1)
- ACTG1 (actin gamma 1)
- PPIP5K1 (diphosphoinositol pentakisphosphate kinase 1)
- RPL10A (ribosomal protein L10a)
- GDI2 (GDP dissociation inhibitor 2)
- MLLT6 (MLLT6, PHD finger containing)
- LIN7B (lin-7 cell polarity scaffold B)
- SF3A3 (splicing factor 3a subunit 3)
- ITCH (itchy E3 ubiquitin protein ligase)
- TUBB3 (tubulin beta 3 class III)
- KNSTRN (kinetochore localized astrin (SPAG5) binding protein)
- PPP6R1 (protein phosphatase 6 regulatory subunit 1)
- GYG1 (glycogenin 1)
- TTN (titin)
- DSG1 (desmoglein 1)
- SF3B3 (splicing factor 3b subunit 3)
- CBLC (Cbl proto-oncogene C)
- NYAP2 (neuronal tyrosine-phosphorylated phosphoinositide-3-kinase adaptor 2)
- KANSL3 (KAT8 regulatory NSL complex subunit 3)
- DBT (dihydrolipoamide branched chain transacylase E2)
- ZWILCH (zwilch kinetochore protein)
- GIGYF2 (GRB10 interacting GYF protein 2)
- KNTC1 (kinetochore associated 1)
- TUBB4B (tubulin beta 4B class IVb)
- DLST (dihydrolipoamide S-succinyltransferase)
- HSPB1 (heat shock protein family B (small) member 1)
- SEC16A (SEC16 homolog A, endoplasmic reticulum export factor)
